Organism: Caenorhabditis elegans
Source: TFLink, small- and large-scale evidence

Targets (1):
pck-2

Transcription factor: sptf-2 (Specificity protein transcription factor 2)
